# megaconial type congenital muscular dystrophy

Organism: Rattus norvegicus
Source: Alliance of Genome Resources disease annotations
Evidence codes: IEA electronic annotation

A congenital muscular dystrophy characterized by autosomal recessive inheritance of early-onset muscle wasting and intellectual disability with enlarged mitochondria that are more prevalent towards the periphery of the fibers that has material basis in homozygous or compound heterozygous mutation in the CHKB gene on chromosome 22q13.

Associated genes (1):
- Chkb (choline kinase beta): implicated via orthology, IEA based on CHKB (Hsa), Chkb (Mmu)

Identifier: DOID:0110632
Synonyms: congenital megaconial myopathy; congenital muscular dystrophy due to phosphatidylcholine biosynthesis defect; congenital muscular dystrophy with mitochondrial structural abnormalities; MDCMC; megaconial congenital muscular dystrophy
Parent terms: is a congenital muscular dystrophy; is a autosomal recessive disease
